dilated cardiomyopathy 1V
Rattus norvegicus, Alliance of Genome Resources disease annotations

A dilated cardiomyopathy that has material basis in mutation in the PSEN2 gene on chromosome 1q31-q42.

Identifier: DOID:0110427
Synonyms: CMD1V
Parent terms: is a autosomal dominant disease; is a dilated cardiomyopathy
Evidence codes: IEA electronic annotation

Associated genes (1):
- Psen2 (presenilin 2): implicated via orthology, IEA based on PSEN2 (Hsa)
